# regulation of cytokinesis

Organism: Gallus gallus
Source: Gene Ontology annotations
Aspect: biological process
Evidence codes: IBA biological aspect of ancestor; IEA electronic annotation; ISS sequence or structural similarity

Any process that modulates the frequency, rate or extent of the division of the cytoplasm of a cell and its separation into two daughter cells.

Genes annotated directly (7):
- BCL2L1 (BCL2 like 1): involved in, ISS; IEA
- RAB11FIP4 (RAB11 family interacting protein 4): involved in, IBA; IEA
- AURKB (aurora kinase B): involved in, IBA
- RAB11FIP3 (RAB11 family interacting protein 3): involved in, IBA; IEA
- KLHL9 (kelch like family member 9): involved in, ISS; IBA; IEA
- BECN1 (beclin 1): involved in, IEA; ISS
- A0A3Q2UD49: involved in, IBA

Genes annotated directly: involved in, IEA (21):
- AHCTF1 (AT-hook containing transcription factor 1)
- ATXN10 (ataxin 10)
- BBS4 (Bardet-Biedl syndrome 4)
- BIRC6 (baculoviral IAP repeat containing 6)
- CALM1 (calmodulin 1)
- CCDC66 (coiled-coil domain containing 66)
- CCP110 (centriolar coiled-coil protein 110)
- GIT1 (G protein-coupled receptor kinase interacting ArfGAP 1)
- KIF13A (kinesin family member 13A)
- KLHL21 (kelch like family member 21)
- LOC107051263 (fibronectin type III and SPRY domain-containing protein 1-like)
- MYO19 (myosin XIX)
- PDXP (pyridoxal phosphatase)
- PIK3R4 (phosphoinositide-3-kinase regulatory subunit 4)
- PLK1 (polo like kinase 1)
- PLK3 (polo like kinase 3)
- PRC1 (protein regulator of cytokinesis 1)
- RAB11A (RAB11A, member RAS oncogene family)
- SETD2 (SET domain containing 2)
- UVRAG (UV radiation resistance associated)
- ZFYVE26 (zinc finger FYVE-type containing 26)

Further genes annotated to more specific terms (27):
- DRD2 (dopamine receptor D2)
- RACGAP1 (Rac GTPase activating protein 1)
- CDC6 (cell division cycle 6)
- KIF14 (kinesin family member 14)
- PRKCE (protein kinase C epsilon)
- SPAST (spastin)
- CDC42 (cell division cycle 42)
- WNK1 (WNK lysine deficient protein kinase 1)
- MAP10 (microtubule associated protein 10)
- CSPP1 (centrosome and spindle pole associated protein 1)
- CXCR5 (C-X-C motif chemokine receptor 5)
- ARF6 (ADP ribosylation factor 6)
- CIT (citron rho-interacting serine/threonine kinase)
- NUP62CL (nucleoporin 62 C-terminal like)
- VPS4A (vacuolar protein sorting 4 homolog A)
- GIPC1 (GIPC PDZ domain containing family member 1)
- ECT2 (epithelial cell transforming 2)
- E2F8 (E2F transcription factor 8)
- CDC14A (cell division cycle 14A)
- SSTR5 (somatostatin receptor 5)
- CHMP4C (charged multivesicular body protein 4C)
- EXOC7 (exocyst complex component 7)
- KIF20B (kinesin family member 20B)
- E2F7 (E2F transcription factor 7)
- CDC14B (cell division cycle 14B)
- ZFYVE19 (zinc finger FYVE-type containing 19)
- CUL3 (cullin 3)

Identifier: GO:0032465
Synonyms: regulation of cell cycle cytokinesis
Parent terms: is a regulation of cell cycle process; is a regulation of cell division
Regulates: regulates cytokinesis
Child terms with annotated genes: negative regulation of cytokinesis (5); positive regulation of cytokinesis (24); regulation of mitotic cytokinesis (8)
